# familial hypobetalipoproteinemia 2

Organism: Xenopus laevis
Source: Alliance of Genome Resources disease annotations
Evidence codes: IEA electronic annotation

A hypobetalipoproteinemia that has material basis in homozygous or compound heterozygous mutation in the ANGPTL3 gene on chromosome 1p31.

Associated genes (2):
- angptl3.L (angiopoietin like 3 L homeolog): implicated via orthology, IEA based on ANGPTL3 (Hsa)
- angptl3.S (angiopoietin like 3 S homeolog): implicated via orthology, IEA based on ANGPTL3 (Hsa)

Identifier: DOID:0111061
Synonyms: ANGPTL3-RELATED CONDITION; Fhbl2; Hypobetalipoproteinemia, familial, 2; HYPOLIPIDEMIA, FAMILIAL, COMBINED
Parent terms: is a hypobetalipoproteinemia
